# ribonucleoprotein complex

Organism: Candidozyma auris
Source: Gene Ontology annotations
Aspect: cellular component
Evidence codes: IEA electronic annotation

A macromolecular complex that contains both RNA and protein molecules.

Genes annotated directly: part of, IEA (6):
- B9J08_002620
- B9J08_003154
- B9J08_004434
- B9J08_004689
- B9J08_005153
- B9J08_005510

Further genes annotated to more specific terms (126):
B9J08_000107 B9J08_000135 B9J08_000188 B9J08_000203 B9J08_000302 B9J08_000327 B9J08_000351 B9J08_000570 B9J08_000699 B9J08_000770 B9J08_000774 B9J08_000955 B9J08_000968 B9J08_001026 B9J08_001065 B9J08_001071 B9J08_001261 B9J08_001278 B9J08_001442 B9J08_001453 B9J08_001497 B9J08_001671 B9J08_001708 B9J08_001762 B9J08_001782
B9J08_001822 B9J08_001877 B9J08_001922 B9J08_001974 B9J08_002041 B9J08_002121 B9J08_002222 B9J08_002253 B9J08_002294 B9J08_002327 B9J08_002337 B9J08_002410 B9J08_002609 B9J08_002622 B9J08_002779 B9J08_002907 B9J08_002923 B9J08_003055 B9J08_003080 B9J08_003101 B9J08_003127 B9J08_003206 B9J08_003294 B9J08_003432 B9J08_003474
B9J08_003494 B9J08_003547 B9J08_003574 B9J08_003596 B9J08_003652 B9J08_003677 B9J08_003755 B9J08_003870 B9J08_003906 B9J08_003944 B9J08_004006 B9J08_004067 B9J08_004070 B9J08_004077 B9J08_004238 B9J08_004495 B9J08_004509 B9J08_004620 B9J08_004621 B9J08_004743 B9J08_004807 B9J08_004813 B9J08_004835 B9J08_004843 B9J08_004907
B9J08_004990 B9J08_005005 B9J08_005324 B9J08_005327 B9J08_005358 B9J08_005362 B9J08_005449 B9J08_005486 B9J08_005500 CJI97_000112 CJI97_000140 CJI97_000206 CJI97_000302 CJI97_000974 CJI97_001162 CJI97_001328 CJI97_001488 CJI97_001535 CJI97_001541 CJI97_001737 CJI97_002159 CJI97_002326 CJI97_002370 CJI97_002423 CJI97_002483
CJI97_002583 CJI97_002834 CJI97_002939 CJI97_002981 CJI97_003052 CJI97_003111 CJI97_003199 CJI97_003207 CJI97_003714 CJI97_003752 CJI97_003829 CJI97_004015 CJI97_004017 CJI97_004061 CJI97_004135 CJI97_004249 CJI97_004303 CJI97_004617 CJI97_004626 CJI97_004651 CJI97_004950 CJI97_004991 CJI97_005073 CJI97_005088 CJI97_005407
HSP60

Identifier: GO:1990904
Synonyms: protein-RNA complex; RNA-protein complex; RNP
Parent terms: is a protein-containing complex
Child terms with annotated genes: spliceosomal complex (28); telomerase holoenzyme complex (1); sno(s)RNA-containing ribonucleoprotein complex (5); small nuclear ribonucleoprotein complex (14); ribonuclease P complex (4); preribosome (9); RNAi effector complex (1); Mei2 nuclear dot complex (8); ribosomal subunit (45); signal recognition particle (9); cytosolic translation preinitiation complex (8)
